# galactonolactone dehydrogenase activity

Organism: Arabidopsis thaliana
Source: Gene Ontology annotations
Aspect: molecular function
Evidence codes: IDA direct assay; IEA electronic annotation

Catalysis of the reaction: L-galactono-1,4-lactone + 2 ferricytochrome c = L-ascorbate + 2 ferrocytochrome c.

Genes annotated directly (1):
- GLDH (L-galactono-1,4-lactone dehydrogenase): enables, IDA PMID:18190525; IDA PMID:19369590; IEA

Identifier: GO:0016633
Synonyms: L-galactono-1,4-lactone dehydrogenase activity
Parent terms: is a oxidoreductase activity, acting on the CH-CH group of donors, cytochrome as acceptor
